# endocrine system disease

Organism: Homo sapiens
Source: DISEASES (Jensen lab), knowledge channel; confidence from 1 to 5

A disease of anatomical entity that is located in endocrine glands which secretes a type of hormone directly into the bloodstream to regulate the body.

Genes annotated directly: confidence 5, MedlinePlus | confidence 4, UniProtKB-KW (34):
- ANOS1 (anosmin 1)
- AR (androgen receptor)
- CHD7 (chromodomain helicase DNA binding protein 7)
- DUOX2 (dual oxidase 2)
- DUOXA2 (dual oxidase maturation factor 2)
- DUSP6 (dual specificity phosphatase 6)
- FEZF1 (FEZ family zinc finger 1)
- FGF17 (fibroblast growth factor 17)
- FGF8 (fibroblast growth factor 8)
- FGFR1 (fibroblast growth factor receptor 1)
- FLRT3 (fibronectin leucine rich transmembrane protein 3)
- FMR1 (fragile X messenger ribonucleoprotein 1)
- HS6ST1 (heparan sulfate 6-O-sulfotransferase 1)
- HSD17B3 (hydroxysteroid 17-beta dehydrogenase 3)
- IGSF1 (immunoglobulin superfamily member 1)
- IL17RD (interleukin 17 receptor D)
- IYD (iodotyrosine deiodinase)
- NKX2-5 (NK2 homeobox 5)
- NR5A1 (nuclear receptor subfamily 5 group A member 1)
- NSMF (NMDA receptor synaptonuclear signaling and neuronal migration factor)
- PAX8 (paired box 8)
- PROK2 (prokineticin 2)
- PROKR2 (prokineticin receptor 2)
- SEMA3A (semaphorin 3A)
- SLC5A5 (solute carrier family 5 member 5)
- SOX10 (SRY-box transcription factor 10)
- SPRY4 (sprouty RTK signaling antagonist 4)
- TG (thyroglobulin)
- THRA (thyroid hormone receptor alpha)
- TPO (thyroid peroxidase)
- TRHR (thyrotropin releasing hormone receptor)
- TSHB (thyroid stimulating hormone subunit beta)
- TSHR (thyroid stimulating hormone receptor)
- WDR11 (WD repeat domain 11)

Genes annotated directly: confidence 5, MedlinePlus (111):
- AIRE (autoimmune regulator)
- AKT1 (AKT serine/threonine kinase 1)
- AOPEP (aminopeptidase O (putative))
- APC (APC regulator of Wnt signaling pathway)
- ARMC5 (armadillo repeat containing 5)
- ARNT2 (aryl hydrocarbon receptor nuclear translocator 2)
- AXL (AXL receptor tyrosine kinase)
- BARD1 (BRCA1 associated RING domain 1)
- BMP4 (bone morphogenetic protein 4)
- BRCA1 (BRCA1 DNA repair associated)
- BRCA2 (BRCA2 DNA repair associated)
- BRIP1 (BRCA1 interacting DNA helicase 1)
- BTK (Bruton tyrosine kinase)
- CBX2 (chromobox 2)
- CCDC141 (coiled-coil domain containing 141)
- CCR5 (C-C motif chemokine receptor 5)
- CD40 (CD40 molecule)
- CDC73 (cell division cycle 73)
- CDH1 (cadherin 1)
- CHEK2 (checkpoint kinase 2)
- CTLA4 (cytotoxic T-lymphocyte associated protein 4)
- CTNNB1 (catenin beta 1)
- CYP11B2 (cytochrome P450 family 11 subfamily B member 2)
- DENND1A (DENN domain containing 1A)
- DHH (desert hedgehog signaling molecule)
- DHX37 (DEAH-box helicase 37)
- DMRT1 (doublesex and mab-3 related transcription factor 1)
- ERBB4 (erb-b2 receptor tyrosine kinase 4)
- FH (fumarate hydratase)
- FOXA2 (forkhead box A2)
- FOXP3 (forkhead box P3)
- FSHB (follicle stimulating hormone subunit beta)
- FSHR (follicle stimulating hormone receptor)
- FTHL17 (ferritin heavy chain like 17)
- FTO (FTO alpha-ketoglutarate dependent dioxygenase)
- GATA4 (GATA binding protein 4)
- GH1 (growth hormone 1)
- GHRHR (growth hormone releasing hormone receptor)
- GLI2 (GLI family zinc finger 2)
- GLI3 (GLI family zinc finger 3)
- GNAS (GNAS complex locus)
- HESX1 (HESX homeobox 1)
- HLA-DQA1 (major histocompatibility complex, class II, DQ alpha 1)
- HLA-DQB1 (major histocompatibility complex, class II, DQ beta 1)
- HLA-DRB1 (major histocompatibility complex, class II, DR beta 1)
- HMGA2 (high mobility group AT-hook 2)
- HNF1A (HNF1 homeobox A)
- IL2RA (interleukin 2 receptor subunit alpha)
- IL6 (interleukin 6)
- INS (insulin)
- INSR (insulin receptor)
- ITPR3 (inositol 1,4,5-trisphosphate receptor type 3)
- KISS1 (KiSS-1 metastasis suppressor)
- KISS1R (KISS1 receptor)
- KRR1 (KRR1 small subunit processome component)
- LHCGR (luteinizing hormone/choriogonadotropin receptor)
- LHX3 (LIM homeobox 3)
- LHX4 (LIM homeobox 4)
- MAP3K1 (mitogen-activated protein kinase kinase kinase 1)
- MC2R (melanocortin 2 receptor)
- MCM4 (minichromosome maintenance complex component 4)
- MEN1 (menin 1)
- MKRN3 (makorin ring finger protein 3)
- MRAP (melanocortin 2 receptor accessory protein)
- MRE11 (MRE11 double strand break repair nuclease)
- NBN (nibrin)
- NNT (nicotinamide nucleotide transhydrogenase)
- NR0B1 (nuclear receptor subfamily 0 group B member 1)
- OAS1 (2'-5'-oligoadenylate synthetase 1)
- OPCML (opioid binding protein/cell adhesion molecule like)
- OTX2 (orthodenticle homeobox 2)
- PALB2 (partner and localizer of BRCA2)
- PAX6 (paired box 6)
- PDE11A (phosphodiesterase 11A)
- PIK3CA (phosphatidylinositol-4,5-bisphosphate 3-kinase catalytic subunit alpha)
- PNPLA6 (patatin like domain 6, lysophospholipase)
- POU1F1 (POU class 1 homeobox 1)
- PRKN (parkin RBR E3 ubiquitin protein ligase)
- PROP1 (PROP paired-like homeobox 1)
- PTPN22 (protein tyrosine phosphatase non-receptor type 22)
- RAB5B (RAB5B, member RAS oncogene family)
- RAD50 (RAD50 double strand break repair protein)
- RAD51C (RAD51 paralog C)
- RAD51D (RAD51 paralog D)
- RAX (retina and anterior neural fold homeobox)
- RNPC3 (RNA binding region (RNP1, RRM) containing 3)
- ROBO1 (roundabout guidance receptor 1)
- SCGB3A2 (secretoglobin family 3A member 2)
- SEMA7A (semaphorin 7A (JohnMiltonHagen blood group))
- SERPINA6 (serpin family A member 6)
- SHOX (SHOX homeobox)
- SLC26A4 (solute carrier family 26 member 4)
- SOX2 (SRY-box transcription factor 2)
- SOX3 (SRY-box transcription factor 3)
- SOX9 (SRY-box transcription factor 9)
- SRY (sex determining region Y)
- STK11 (serine/threonine kinase 11)
- SUMO4 (small ubiquitin like modifier 4)
- SUOX (sulfite oxidase)
- TBC1D32 (TBC1 domain family member 32)
- TCF7L1 (transcription factor 7 like 1)
- TGIF1 (TGFB induced factor homeobox 1)
- THADA (THADA armadillo repeat containing)
- TOX3 (TOX high mobility group box family member 3)
- TP53 (tumor protein p53)
- TXNRD2 (thioredoxin reductase 2)
- WNT4 (Wnt family member 4)
- WT1 (WT1 transcription factor)
- YAP1 (Yes1 associated transcriptional regulator)
- ZFPM2 (zinc finger protein, FOG family member 2)
- ZSWIM6 (zinc finger SWIM-type containing 6)

Genes annotated directly: confidence 4, UniProtKB-KW (41):
- AARS2 (alanyl-tRNA synthetase 2, mitochondrial)
- AMH (anti-Mullerian hormone)
- AMHR2 (anti-Mullerian hormone receptor type 2)
- BMP15 (bone morphogenetic protein 15)
- BNC1 (basonuclin zinc finger protein 1)
- C14orf39 (chromosome 14 open reading frame 39)
- CYP19A1 (cytochrome P450 family 19 subfamily A member 1)
- DIAPH2 (diaphanous related formin 2)
- ERCC6 (ERCC excision repair 6, chromatin remodeling factor)
- FANCM (FA complementation group M)
- FIGLA (folliculogenesis specific bHLH transcription factor)
- FOXE1 (forkhead box E1)
- FOXL2 (forkhead box L2)
- GDF9 (growth differentiation factor 9)
- GLIS3 (GLIS family zinc finger 3)
- GNRH1 (gonadotropin releasing hormone 1)
- HFM1 (helicase for meiosis 1)
- HSF2BP (heat shock transcription factor 2 binding protein)
- IRS4 (insulin receptor substrate 4)
- KASH5 (KASH domain containing 5)
- KMT2D (lysine methyltransferase 2D)
- MCM8 (minichromosome maintenance 8 homologous recombination repair factor)
- MEIOB (meiosis specific with OB-fold)
- MGA (MAX dimerization protein MGA)
- MSH4 (mutS homolog 4)
- MSH5 (mutS homolog 5)
- NDNF (neuron derived neurotrophic factor)
- NKX2-1 (NK2 homeobox 1)
- NOBOX (NOBOX oogenesis homeobox)
- NR3C1 (nuclear receptor subfamily 3 group C member 1)
- POF1B (POF1B actin binding protein)
- SMCHD1 (structural maintenance of chromosomes flexible hinge domain containing 1)
- SPATA22 (spermatogenesis associated 22)
- SRD5A2 (steroid 5 alpha-reductase 2)
- STAG3 (STAG3 cohesin complex component)
- SYCE1 (synaptonemal complex central element protein 1)
- SYCP2L (synaptonemal complex protein 2 like)
- TBL1X (transducin beta like 1 X-linked)
- TCF12 (transcription factor 12)
- TP63 (tumor protein p63)
- XRCC2 (X-ray repair cross complementing 2)

Genes annotated directly: confidence 4, AmyCo (7):
- APCS (amyloid P component, serum)
- APOA4 (apolipoprotein A4)
- APOE (apolipoprotein E)
- CALCA (calcitonin related polypeptide alpha)
- CALCB (calcitonin related polypeptide beta)
- CHGB (chromogranin B)
- PRL (prolactin)

Further genes annotated to more specific terms (253):
AAAS, ABCA2, ABCB11, ABCB4, ABCB7, ABCC2, ABCC8, ABCD1, ACOX1, ACTB, ACTG1, ADAMTS10, ADIPOQ, ADRB3, AGPAT2, AIP, AKR1D1, AKT2, ALMS1, AMACR, ANGPTL8, APOC3, APPL1, AQP2, ATP7B,
ATP8B1, AVP, AVPR2, BCAR1, BDNF, BLK, BSCL2, BSND, CAPN10, CAV1, CAVIN1, CCDC8, CD38, CDKAL1, CDKN1B, CDKN1C, CEL, CELA2A, CFTR, CISD2, CLCNKA, CLCNKB, CLEC16A, CLPP, CLPS,
COL11A1, COL11A2, COL2A1, COMP, COMT, CPE, CPT1A, CUL7, CYP27B1, CYP7B1, DCAF17, DGUOK, DMXL2, DNAJC21, DNAJC3, DNMT3A, DUT, DVL1, DVL3, DYRK1B, EFL1, EIF2AK3, EIF2B1, EIF2B2, EIF2B3,
EIF2B4, EIF2B5, ENPP1, ERCC2, ERCC3, ERCC4, ERCC5, ERCC8, EZH2, FBN1, FGD1, FGFR3, FLNB, FZD2, GCGR, GCK, GCKR, GFM1, GHR, GLUD1, GMPPA, GNRHR, GPC3, GPC4, GSK3A,
GSK3B, GYS1, H19, HADH, HARS2, HNF1B, HNF4A, HSD17B4, HSD3B7, HSPG2, IAPP, IER3IP1, IFIH1, IGF2, IGF2BP2, INPPL1, IRS1, JAG1, KAT6B, KCNJ1, KCNJ11, KCNQ1, KDM1A, KIF12, KIF1B,
KLF11, KRT1, KRT14, KRT5, LARS2, LEP, LGALS7, LHB, LIPE, LTA, MAFA, MAGED2, MANF, MAPK8IP1, MBOAT7, MCF2L2, MIA3, MPV17, MT-ND1, MTNR1B, MYO5B, NEUROD1, NHLH2, NOTCH2, NR1H4,
NXN, OBSL1, OFD1, PACRG, PAX4, PCNT, PCYT1A, PDE8B, PDX1, PEX1, PEX10, PEX11B, PEX12, PEX13, PEX14, PEX16, PEX19, PEX2, PEX26, PEX3, PEX5, PEX6, PIGA, PLAG1, PLAGL1,
PNPLA3, POLG, POLR3A, POLR3B, POP1, PPARG, PPP1R15B, PPP1R3A, PRDM13, PRKACA, PRKAR1A, PRNP, PSKH1, PTF1A, PTPRN, PTPRN2, PYGL, RAB18, RAB3GAP1, RAB3GAP2, RAC3, RECQL4, RET, RETN, RFX6,
RMRP, RNF216, ROR2, SAA1, SAA2, SBDS, SDHA, SDHB, SDHD, SERPINA1, SH2B3, SLC12A1, SLC16A1, SLC16A11, SLC16A13, SLC19A2, SLC25A13, SLC26A2, SLC2A4, SLC30A8, SLC51A, SP110, SRP54, STAT3, TAC3,
TACR3, TBC1D20, TBC1D4, TBX1, TCF7L2, TJP2, TLR1, TLR2, TM6SF2, TMEM127, TRAPPC11, TRIB1, TRMT10A, TRPV4, TWNK, UCP1, UCP2, UCP3, USP53, USP8, VHL, VPS33B, VPS50, WFS1, WNT5A,
YIPF5, ZFP57, ZFYVE19

Identifier: DOID:28
Synonyms: diseases of endocrine system; DISORDER OF ENDOCRINE SYSTEM; endocrine disease; endocrine diseases; endocrine system diseases
Parent terms: is a disease of anatomical entity
Child terms with annotated genes: autoimmune disease of endocrine system (22); parathyroid gland disease (4); gonadal disease (145); pancreas disease (17); liver disease (51); thyroid gland disease (35); pituitary gland disease (41); Dwarfism (63); Endocrine Gland Neoplasms (42); Endocrine Bone Diseases (30); diabetes mellitus (100); adrenal gland disease (32)
